HOXB4
Homo sapiens, miEAA, miRTarBase mature

microRNAs (2):
hsa-let-7a-5p, hsa-miR-23a-3p
